Disease: neurofibromatosis
Species: Homo sapiens
Database: Rat Genome Database disease ontology annotations
Description: A group of disorders characterized by an autosomal dominant pattern of inheritance with high rates of spontaneous mutation and multiple neurofibromas or neurilemmomas. NEUROFIBROMATOSIS 1 (generalized neurofibromatosis) accounts for approximately 95% of cases, although multiple additional subtypes (e.g., NEUROFIBROMATOSIS 2, neurofibromatosis 3, etc.) have been described. (From Neurochirurgie 1998 Nov;44(4):267-72)
Identifier: DOID:8712
Synonyms: Multiple Neurofibroma; multiple neurofibromas; neurofibromatoses; neurofibromatosis syndrome; neurofibromatosis syndromes
Parent terms: is a autosomal dominant disease; is a RASopathy; is a Nervous System Heredodegenerative Disorders; is a Neurocutaneous Syndromes; is a Hereditary Neoplastic Syndromes; is a neurofibroma
Child terms with annotated genes: chromosome 17q11.2 deletion syndrome (2); neurofibromatosis 1 (14); neurofibromatosis-Noonan syndrome (4); schwannomatosis (6)
Evidence codes: EXP inferred from experiment; IAGP association of genotype and phenotype

Genes annotated directly (1):
- NF1 (neurofibromin 1): EXP from CTD PMID:21949590; IAGP from ClinVar PMID:10712197; IAGP from ClinVar PMID:25741868

Further genes annotated to more specific terms (21):
SLC19A3 BRPF1 ARID1B EXT1 RORA PTPN11 SPRED1 GABBR1 VEGFA LOC111811965 NOTCH1 MAP2K2 RNF135 NF2 LZTR1 BGLAP TLK2 DCAF8 LRSAM1 SMARCB1 SMARCE1
